Organism: Caenorhabditis elegans
Source: Gene Ontology annotations
Aspect: molecular function
Evidence codes: IBA biological aspect of ancestor

Genes annotated directly (1):
- tipn-1 (Protein TIPIN homolog): enables, IBA

GO term: Y-form DNA binding
Binding to a DNA segment shaped like a Y. This shape occurs when DNA contains a region of paired double-stranded DNA on one end and a region of unpaired DNA strands on the opposite end.
Identifier: GO:0000403
Synonyms: splayed Y-form DNA binding
Parent terms: is a DNA secondary structure binding
